ZFP62
Homo sapiens, miEAA, NPInter mature

microRNAs (45):
- hsa-miR-892a
- hsa-miR-3529-5p
- hsa-miR-654-3p
- hsa-miR-379-3p
- hsa-miR-29b-2-5p
- hsa-miR-185-3p
- hsa-miR-506-3p
- hsa-miR-1233-3p
- hsa-miR-4311
- hsa-miR-4735-5p
- hsa-miR-4306
- hsa-miR-3120-3p
- hsa-miR-541-3p
- hsa-miR-548l
- hsa-miR-485-3p
- hsa-miR-6088
- hsa-miR-302c-3p
- hsa-miR-143-3p
- hsa-miR-181b-5p
- hsa-miR-3143
- hsa-miR-181a-3p
- hsa-miR-1193
- hsa-miR-549a-3p
- hsa-miR-489-3p
- hsa-miR-181c-3p
- hsa-miR-517-5p
- hsa-miR-18b-5p
- hsa-miR-4262
- hsa-miR-7-2-3p
- hsa-miR-518c-3p
- hsa-miR-127-5p
- hsa-miR-125a-3p
- hsa-miR-181d-5p
- hsa-miR-421
- hsa-miR-136-3p
- hsa-miR-4770
- hsa-miR-659-3p
- hsa-miR-2115-3p
- hsa-miR-145-3p
- hsa-miR-628-3p
- hsa-miR-218-1-3p
- hsa-miR-339-5p
- hsa-miR-18a-3p
- hsa-miR-331-3p
- hsa-miR-509-3p
